condensin complex
Bos taurus, Gene Ontology annotations

A multisubunit protein complex that plays a central role in chromosome condensation in meiosis and mitosis.

Identifier: GO:0000796
Parent terms: is a protein-containing complex; part of chromosome
Aspect: cellular component
Evidence codes: IBA biological aspect of ancestor; IEA electronic annotation; ISS sequence or structural similarity

Genes annotated directly (8):
- NCAPG (non-SMC condensin I complex subunit G): part of, IEA; IBA
- SMC2 (structural maintenance of chromosomes 2): part of, ISS; IBA; IEA
- SMC4 (structural maintenance of chromosomes 4): part of, IBA; IEA
- NCAPH (non-SMC condensin I complex subunit H): part of, IEA
- NCAPD2 (non-SMC condensin I complex subunit D2): part of, IEA
- NCAPD3 (non-SMC condensin II complex subunit D3): part of, IEA; IBA
- NCAPH2 (non-SMC condensin II complex subunit H2): part of, IBA
- NCAPG2 (non-SMC condensin II complex subunit G2): part of, IBA; IEA
